Relations of Homo sapiens FAM220A in curated interaction databases, through Pathway Commons

FAM220A interacts with NEK6 (IntAct/BioGRID) [PMID 32296183]; PTPN2 (BioGRID) [PMID 26026268]; TEKT4 (IntAct/BioGRID) [PMID 32296183].